Relations of Homo sapiens CCL4L2 in curated interaction databases, through Pathway Commons

CCL4L2 interacts with ACTR10 (BioGRID) [PMID 33961781]; ACTR1B (BioGRID) [PMID 33961781]; AGRN (BioGRID) [PMID 33961781]; AMZ2 (BioGRID) [PMID 33961781]; AQP6 (IntAct/BioGRID) [PMID 32296183]; ARL13B (IntAct/BioGRID) [PMID 32296183]; ATF3 (IntAct) [PMID 33179750]; B9D1 (BioGRID) [PMID 33961781]; CATSPER4 (IntAct/BioGRID) [PMID 32296183]; CCL2 (IntAct/BioGRID) [PMID 28381538]; CERS4 (IntAct/BioGRID) [PMID 32296183]; CILP2 (BioGRID) [PMID 33961781]; CLRN1 (IntAct/BioGRID) [PMID 32296183]; COL18A1 (BioGRID) [PMID 33961781]; COMT (IntAct/BioGRID) [PMID 32296183]; COQ9 (IntAct/BioGRID) [PMID 32296183]; CPLX4 (IntAct/BioGRID) [PMID 32296183]; CREB3L1 (IntAct/BioGRID) [PMID 32296183]; CXCL13 (IntAct/BioGRID) [PMID 28381538]; DARS2 (BioGRID) [PMID 33961781]; DCTN3 (BioGRID) [PMID 33961781]; DCTN4 (BioGRID) [PMID 33961781]; DCTN6 (BioGRID) [PMID 33961781]; EBF1 (IntAct) [PMID 33179750]; EBF3 (IntAct) [PMID 33179750].
CCL4L2 interacts with EBP (IntAct/BioGRID) [PMID 32296183]; ELOVL4 (IntAct/BioGRID) [PMID 32296183]; EMILIN3 (BioGRID) [PMID 33961781]; ERVFRD-1 (IntAct/BioGRID) [PMID 32296183]; EXTL2 (BioGRID) [PMID 33961781]; FAM209A (IntAct/BioGRID) [PMID 32296183]; GCM1 (IntAct) [PMID 33179750]; GET1 (IntAct/BioGRID) [PMID 32296183]; GPR152 (IntAct/BioGRID) [PMID 32296183]; GPR42 (IntAct/BioGRID) [PMID 32296183]; HTRA3 (BioGRID) [PMID 33961781]; ITM2C (IntAct/BioGRID) [PMID 32296183]; JAGN1 (IntAct/BioGRID) [PMID 32296183]; MAP2K1 (BioGRID) [PMID 33961781]; MAP7 (BioGRID) [PMID 33961781]; MFSD14B (IntAct/BioGRID) [PMID 32296183]; MFSD5 (IntAct/BioGRID) [PMID 32296183]; MRM1 (IntAct/BioGRID) [PMID 32296183]; NDNF (BioGRID) [PMID 33961781]; PEX14 (BioGRID) [PMID 33961781]; PF4V1 (IntAct/BioGRID) [PMID 28381538]; POLR1E (BioGRID) [PMID 33961781]; QSOX1 (BioGRID) [PMID 33961781]; REEP4 (IntAct/BioGRID) [PMID 32296183]; REL (IntAct) [PMID 33179750].
CCL4L2 interacts with RETREG3 (IntAct/BioGRID) [PMID 32296183]; SETX (BioGRID) [PMID 33961781]; SGPL1 (IntAct/BioGRID) [PMID 32296183]; SLC10A2 (IntAct/BioGRID) [PMID 32296183]; SLC18A1 (IntAct/BioGRID) [PMID 32296183]; SLC30A2 (IntAct/BioGRID) [PMID 25416956]; SLC7A1 (IntAct/BioGRID) [PMID 32296183]; SLC7A14 (IntAct/BioGRID) [PMID 32296183]; SSMEM1 (IntAct/BioGRID) [PMID 32296183]; TFAP2A (IntAct) [PMID 33179750]; TFAP2B (IntAct) [PMID 33179750]; TFAP2E (IntAct) [PMID 33179750]; TMEM179B (IntAct/BioGRID) [PMID 32296183]; TMEM51 (IntAct/BioGRID) [PMID 32296183]; VSIR (IntAct/BioGRID) [PMID 32296183]; WT1 (IntAct) [PMID 33179750]; ZBTB10 (IntAct) [PMID 33179750]; ZIC1 (IntAct) [PMID 33179750]; ZIC3 (IntAct) [PMID 33179750]; ZNF710 (IntAct) [PMID 33179750].